Organism: Homo sapiens
Source: Enrichr library DSigDB
Set type: genes related to a drug: targets, kinase assay hits, perturbation signatures and literature links
Resource: http://tanlab.ucdenver.edu/DSigDB/DSigDBv1.0/

Genes (13):
ITGB4 CXCL8 F2RL1 NOS2 LAMC2 BCL2 CYP3A4 TNF IL6 FASLG ABCB1 CYP2B6 IL1B

Gene list: roxithromycin CTD 00007073
